iModulon: GlnG iModulon
Species: Pseudomonas putida KT2440
Database: iModulonDB, dataset precise321
Regulator: GlnG
Function: Amino acid transportation
Category: Amino acid
Overlap with the known regulon: precision 82%, recall 14%
Method: independent component analysis of an RNA expression compendium
Expression variance explained: 0.75%

Member genes:
- yhdW (PP_1297): putative amino-acid ABC transporter-binding protein YhdW [Amino acid transport and metabolism]
- yhdX (PP_1298): putative amino acid ABC transporter - permease subunit [Inorganic ion transport and metabolism]
- yhdY (PP_1299): putative amino acid ABC transporter - membrane subunit [Inorganic ion transport and metabolism]
- yhdZ (PP_1300): putative amino acid ABC transporter - ATP-binding subunit [Amino acid transport and metabolism]
- livF-II (PP_4863): high-affinity branched-chain amino acid transporter, ATP-binding [Inorganic ion transport and metabolism]
- braF (PP_4864): High-affinity branched-chain amino acid transport ATP-binding protein BraF [Amino acid transport and metabolism]
- braE (PP_4865): High-affinity branched-chain amino acid transport system permease protein BraE [Amino acid transport and metabolism]
- braD (PP_4866): High-affinity branched-chain amino acid transport system permease protein BraD [Amino acid transport and metabolism]
- PP_4867: branched-chain amino acid ABC transporter, periplasmic amino acid-binding protein (braC-like) [Amino acid transport and metabolism]
- PP_4888: putative methyl-accepting chemotaxis transducer [Cell motility]
- oruR (PP_5339): transcriptional regulator, ornithine utilization [Transcription]
